EBF3
Homo sapiens, miEAA, NPInter mature

microRNAs (46):
hsa-miR-374b-3p hsa-miR-4289 hsa-miR-373-3p hsa-miR-23c hsa-miR-432-3p hsa-miR-1238-3p hsa-miR-1265 hsa-miR-30b-3p hsa-miR-377-3p hsa-miR-4330 hsa-miR-374a-3p hsa-miR-548c-3p hsa-miR-616-3p hsa-miR-888-3p hsa-miR-3173-3p hsa-miR-410-3p hsa-miR-548l hsa-miR-375-3p hsa-miR-33a-3p hsa-miR-205-3p hsa-miR-23a-3p hsa-miR-30a-3p hsa-miR-197-3p hsa-miR-212-3p hsa-miR-302a-3p
hsa-miR-577 hsa-miR-340-3p hsa-miR-548n hsa-miR-875-3p hsa-miR-448 hsa-miR-548k hsa-miR-369-3p hsa-miR-488-3p hsa-miR-670-3p hsa-miR-130a-3p hsa-miR-889-3p hsa-miR-30e-3p hsa-miR-23b-3p hsa-miR-30d-3p hsa-miR-124-3p hsa-miR-140-3p hsa-miR-328-3p hsa-miR-3164 hsa-miR-4326 hsa-miR-3163 hsa-miR-30c-1-3p
